GO term: mRNA N6-methyladenosine dioxygenase activity
Species: Aspergillus nidulans FGSC A4
Database: Gene Ontology annotations
Description: Catalysis of the oxidative demethylation of N6-methyladenosine RNA, with concomitant decarboxylation of 2-oxoglutarate and releases oxidized methyl group on N6-methyladenosine as formaldehyde.
Identifier: GO:1990931
Synonyms: mRNA N(6)-methyladenine demethylase; mRNA N(6)-methyladenosine dioxygenase activity
Parent terms: is a oxidative RNA demethylase activity
Aspect: molecular function
Evidence codes: IEA electronic annotation

Genes annotated directly (1):
- alkB (oxidoreductase, 2OG-Fe(II) oxygenase family): enables, IEA
